Organism: Bos taurus
Source: Gene Ontology annotations
Aspect: cellular component
Evidence codes: EXP inferred from experiment; IBA biological aspect of ancestor; IDA direct assay; IEA electronic annotation; ISA sequence alignment; ISS sequence or structural similarity; TAS traceable author statement

Genes annotated directly (24):
- HYAL2 (hyaluronidase 2): located in, ISS
- SLC1A1 (solute carrier family 1 member 1): is active in, IEA | located in, IEA; ISS
- SEPTIN7 (septin 7): colocalizes with, ISS
- ECRG4 (ECRG4 augurin precursor): located in, IEA; ISS; ISS (part of choroid plexus epithelial cell) PMID:21349154
- GPR143 (G protein-coupled receptor 143): located in, IEA | is active in, IBA
- SLC34A2 (solute carrier family 34 member 2): located in, IEA; ISS | is active in, IBA
- SCNN1B (sodium channel epithelial 1 subunit beta): is active in, IEA | located in, IEA; ISS
- ANXA4 (annexin A4): located in, TAS PMID:9545337
- GP2 (glycoprotein 2): is active in, IBA | located in, IEA | part of, IEA
- AQP1 (aquaporin 1): located in, ISS
- OSMR (oncostatin M receptor): part of, IEA
- AKR1A1 (aldo-keto reductase family 1 member A1): located in, ISS; IEA | part of, ISS
- SLC46A1 (solute carrier family 46 member 1): located in, EXP PMID:17335806; ISS; IEA
- CFTR (CF transmembrane conductance regulator): is active in, IBA | located in, IEA; ISS
- ATP6V1B1 (ATPase H+ transporting V1 subunit B1): is active in, IBA | located in, ISS; IEA; ISS PMID:14585495
- ADGRG2 (adhesion G protein-coupled receptor G2): is active in, IEA | located in, IEA
- LOC784768 (calcium-activated chloride channel): located in, EXP PMID:8537359; IEA
- UMOD (uromodulin): located in, IEA; ISS | is active in, IBA
- SCNN1A (sodium channel epithelial 1 subunit alpha): is active in, ISS | located in, ISS; IEA
- KCNMA1 (potassium calcium-activated channel subfamily M alpha 1): located in, ISA PMID:8973172
- PLET1 (placenta expressed transcript 1): is active in, IBA | located in, IEA; ISS
- SLC3A1 (solute carrier family 3 member 1): is active in, IEA | located in, IEA
- SLC6A4 (solute carrier family 6 member 4): located in, IDA (part of mammary gland epithelial cell) PMID:21307120
- ABCG2 (ATP binding cassette subfamily G member 2): located in, IEA; ISS | is active in, IBA

Genes annotated directly: located in, IEA (155):
SLC4A8, MLC1, SLC16A3, LCT, PLB1, SLC17A3, DCXR, ABCC4, SHROOM4, OTOG, LOC100299180, LOC100848700, SLC4A2, LOC100847574, SLC5A6, SLC16A2, DPP4, UPK3A, SLC22A8, CLDN1, FZD6, FZD3, SLC22A3, SLC67A1, TLR9,
ATP4B, CRB2, SLC5A9, PTPRH, PDZK1IP1, PRKCI, SLC15A2, CYBRD1, ENPEP, A0AAA9TJD5, A0AAA9SKU8, ATP8B1, SLC9B2, A0AAF6YHR7, LOC520016, NOD1, SLC9A2, AMOTL2, DUOXA2, NOTCH1, ABCB11, LOC518526, IGSF5, SLC2A9, SLC26A4,
CBLIF, IL6R, SLC22A12, SLC39A8, SLC43A1, STXBP2, ADRB2, CUBN, PTPRO, LOC101906567, EPCAM, PTPRQ, THY1, ATP1B1, SLC29A2, PKHD1, ABCC2, TMEM174, TRPM6, LOC107131247, PATJ, SLC47A1, AQP5, LOC100337076, SLC16A8,
JAG1, A0AAA9TZ11, CIB3, PLD1, SLC34A1, SLC22A11, SLC7A1, ATP4A, DPEP2, DLL1, LOC528412, VANGL2, SLC26A7, ASIC5, ADCY8, CRB1, SI, FN1, CLDN25, DUOXA1, SLC22A2, LOC521568, ATP6V0A4, TRPV5, DUOX2,
SLC7A9, SLC29A1, PRKG2, SLC22A4, TNIK, STXBP3, ATP2B2, S100G, PALS1, SLC6A19, SLC9A4, PLPP1, CD36, STX3, DLG1, IQGAP1, SLC19A1, USH2A, OTOA, ERBB2, MYO7A, ADAM17, MPP3, SLC9A3, SLC31A1,
ABCC5, LOC518422, MPDZ, DUOX1, ZMYND10, SLC9A1, LOC506670, CDHR2, ABCC11, SLC13A2, CIB2, ANO1, LOC515333, AGER, DPEP3, SLC29A4, SLC4A11, LOC509854, SLC1A5, ABCG8, E1BHC0, SLC6A6, AQP8, P2RX2, A0AAA9U0R7,
CLDND1, SLC17A1, STK26, ATP1B2, SLC6A20

Genes annotated directly: is active in, IEA (5):
- IL10RA (interleukin 10 receptor subunit alpha)
- KCNQ1 (potassium voltage-gated channel subfamily Q member 1)
- CRB3 (crumbs cell polarity complex component 3)
- NEDD4L (NEDD4 like E3 ubiquitin protein ligase)
- SLC24A4 (solute carrier family 24 member 4)

Genes annotated directly: is active in, IBA (30):
ABCB1 ABCB5 ABCG5 CMTM8 G3MYK6 HAX1 LOC112441507 LOC617833 LOC618737 MAL MIP NHERF2 OCEL1 PARD3 PARD6A PARD6B PDZK1 PROM1 PROM2 RAB27B RAPGEF2 SHROOM2 SLC10A2 SLC12A1 SLC12A4
SLC12A8 SLC12A9 SLC17A5 SLC2A13 SLCO2B1

Genes annotated directly: is active in, IBA | located in, IEA (17):
SLC4A7, PODXL, LRP2, SLC5A1, NHERF1, SLC12A2, SLC17A4, RAPGEF6, SLC34A3, SLC23A2, SLC2A1, SLC12A3, MAL2, SLC15A1, AMN, ABCB4, MUC1

Genes annotated directly: located in, IEA; ISS (8):
SLC26A2, DRAM2, SLC6A8, SPEF1, CD44, RIPOR2, EMP2, ANXA1

Genes annotated directly: located in, ISS; IEA (43):
SLC4A10, CIB1, SLC2A5, RAB18, KCNK1, FOLR1, CTSK, CLIC5, DSTYK, SLC39A4, SLC39A3, CPO, SLC5A3, GJA1, SLC22A7, ATP6V1G1, ACE2, MSN, ATP1B3, CTSB, CTSV, SLC26A11, SLC5A12, CDC50A, SLC30A6,
ENPP3, SLC5A11, FXYD1, CFAP126, SLC16A1, ATP6V0D2, ATP6V1E1, SLC39A14, GABRP, CD300LG, SCNN1G, SLC5A10, DPEP1, SLC44A4, SLCO3A1, SLC20A2, SLC22A1, EZR

Genes annotated directly: is active in, IBA | located in, ISS; IEA (5):
AQP2 ATP6V1B2 PLLP RHCG SLC17A2

Further genes annotated to more specific terms (13):
- B4GALT1 (beta-1,4-galactosyltransferase 1)
- CLTRN (collectrin, amino acid transport regulator)
- DRD5 (dopamine receptor D5)
- GNA12 (G protein subunit alpha 12)
- GNA13 (G protein subunit alpha 13)
- LIMA1 (LIM domain and actin binding 1)
- PLD2 (phospholipase D2)
- SLC28A3 (solute carrier family 28 member 3)
- SLC75A1 (solute carrier family 75 member 1)
- SLC7A11 (solute carrier family 7 member 11)
- UPK1A (uroplakin 1A)
- UPK1B (uroplakin 1B)
- UPK2 (uroplakin 2)

GO term: apical plasma membrane
The region of the plasma membrane located at the apical end of the cell.
Identifier: GO:0016324
Parent terms: is a plasma membrane region; part of apical part of cell
Child terms with annotated genes: brush border membrane (28); intracellular canaliculus (1); external side of apical plasma membrane (1); apical plasma membrane urothelial plaque (4)
